# GO0060394 negative regulation of pathway restricted smad protein phosphorylation

Organism: Homo sapiens
Source: miEAA, miRWalk GO mature

microRNAs (18):
hsa-miR-217-5p, hsa-miR-148b-3p, hsa-miR-100-5p, hsa-miR-1-3p, hsa-miR-520h, hsa-miR-124-3p, hsa-miR-216a-5p, hsa-miR-21-5p, hsa-miR-15b-5p, hsa-miR-16-5p, hsa-miR-98-5p, hsa-miR-92a-3p, hsa-let-7b-5p, hsa-miR-26b-5p, hsa-miR-25-3p, hsa-miR-29a-3p, hsa-miR-31-5p, hsa-miR-103a-3p
